Organism: Homo sapiens
Source: ChEA3 tissue library, innate immunity
Content: genes co-expressed with the factor in samples of this tissue

Co-expressed genes (300):
NKX6-1, SP9, SPATA31F3, PRR32, KNOP1P1, NBPF4, SMAP2, TDO2, PINLYP, ZFP69B, CAP1, MAGEB2, CARS1P2, DCAF12L1, INAVA, XAGE1A, CTD-2620I22.2, HMGA1P1, OTX1, NFYC, ZMPSTE24, TMTC1, YBX1P1, COL9A2, TWIST1,
FOXE1, AGT, ULBP2, RLF, RP11-550F7.1, BARX1, XAGE1B, DYNLT5, MFSD2A, SHOX2, APOC2, ZNF280A, SPATA31F2P, SQLE, C3orf80, NKX2-4, MTSS1, CITED4, PCDHGA11, SLC39A14, PPP1R2P4, CSPG4P13, ROBO4, BMP8B, ERMAP,
PPT1, PRR16, CYP19A1, PKDCC, SLC25A24P2, CCL21, RP11-201K10.3, PABPC4, TBX18, IGFBP3, P3H1, SPA17, ZFP69, EXO5, YBX1, HMGA1, TTC29, AR, ADAMTS8, RP11-685B14.3, SLC22A31, UCN2, RFX8, NOMO1, DMRT2,
VAV3, ISM1, SPNS2, PCDH20, ITGA5, MYEOV, KLHL38, NBPF6, ZNF684, RGS16, DUSP9, RAB11FIP5, FOXJ3, RP11-726G23.10, TRPM8, ALX4, SATB2, SHANK1, DMRT3, TBX15, PTGS1, ADAMTS15, AC255361.1, KCNQ4, RPS6KA2,
NT5C1A, NBPF22P, CTPS1, RP11-347H15.1, HSPE1P3, ADPRHL1, MLNR, FTH1P15, TRIT1, NOS2, GLUD2, ADCY8, SZT2, STK10, NTSR1, SPATA9, RP11-3J10.7, WIPF3, NRG1, NT5E, CPNE2, RP11-488L18.4, MEIOB, CMYA5, ABCC6,
GGTLC4P, SRF, RP5-1052I5.2, HMGN2P6, BHLHE22, PPCS, B4GALT3, CSPG4, MSL3B, ZNF697, PPFIBP1, VSIG2, FAM216B, EI24, PCSK6, RP11-403I13.9, DUSP7, LANCL3, MYO1E, PPIE, SYNJ2, LPAR4, RGS13, FOXD1, VASP,
CDC42SE1, ALKAL1, C5AR2, LRRC3B, PCDHB6, NRGN, HSPB3, MAP3K7CL, DUSP14, ZNF736P10Y, SACK1H, FAM91A3P, TXNP5, NKX3-2, COX6A1P2, POLR3D, RP11-889L3.4, KDM4A, HEYL, FBXO28, RP11-314A20.1, GABRR2, ENTR1P2, PEX5L, PCDHB8,
DPEP1, CD109, KRT18P32, MMP8, TSPYL5, SLC20A1, ALCAM, PRAME, UBE2Q1, POU2F2, MMP14, WWC2, HDGF, PPARD, ZNF117, ZNF202, SLC20A2, OXCT2, SDC2, XRCC1, TBL2, GPC3, SPRY2, HSPB7, SLC41A1,
KIF17, RP3-342P20.2, GIPC3, ULBP3, RPL13AP5, KCNIP2, WT1, TAF5L, FXYD6P2, ERLIN2, CACNA1E, HMGN2P3, DUSP6, SLC43A3, FAM86B3P, SASH1, RHOC, IRGQ, HDAC9, RP11-388K12.3, SLC17A7, RTL3, SLC45A3, DAZL, RP11-353N4.5,
SSR2, CES2, LIMS1, ISG20L2, RUSC2, RIMS3, MAK16, CHSY1, NOMO2, ADARB1, CDK20, PRCC, BX842568.2, SHC1, DUSP10, HYDIN2, AHRR, DLX4, NOL6, POP1, TUT7, TNNI3K, ARHGAP30, MID1IP1, TGFB3,
RP11-488L18.6, PDGFA, DUXAP4, GYPC, C6orf120, MFSD2B, NID1, CCND1, SPTLC1P1, RASD2, TMT1B, TBX20, WDR26, AMY1C, RARG, CDK6, ATP6V1B1, ELOVL1, PSEN2, UTP25, RPL12P38, CCDC144NL, PLOD3, PCM1, PDE1B,
TMEM158, NOMO3, RGS1, RHBDF1, PFKFB4, A2M, SLC2A1, APBB1IP, MSN, ARHGEF2, GNRHR2P1, THAP12P3, ADRB1, PHLDA1, LASP1, DENND3, MTND2P28, GPATCH4, ADAM17, DEGS1, TMPRSS11F, HS3ST3A1, ATP8B2, RAB17, TBX2

Transcription factor: FOXL2 (forkhead box L2)
